# CRTC1 (CREB regulated transcription coactivator 1)

Organism: Homo sapiens
Source: RegNetwork

Targets (2):
PPARGC1A, YWHAG
